Organism: Homo sapiens
Source: Enrichr library Rare Diseases AutoRIF Gene Lists
Set type: genes associated with a disease
Resource: https://amp.pharm.mssm.edu/geneshot/

Genes (179):
AACS, ACD, ACE, ACTA2, ADAM17, ADAM19, ADO, ADSS2, AFP, AGA, AKT1, APC, ARC, AXIN2, B3GAT3, BAD, BAX, BCR, BMP2, BMPR1A, BOLL, BORA, BRAF, C2, C3,
CAD, CAMK1, CAST, CCS, CDA, CDKN1B, CFTR, CHIA, CHST3, CHUK, CLC, COIL, COL11A1, COL2A1, CRP, CYP21A2, CYP2C9, DCT, DLL4, ECD, EED, EGF, EPG5, EPHA3, ERAS,
ERG, EVC, FBN1, FBN2, FEV, FLNA, FOXC1, GAN, GATA4, GATA5, GATA6, GDNF, GLS, HAND1, HAND2, HAS2, HBA1, HBEGF, HCN4, HEY1, HEY2, HEYL, HIRA, HP, IDE,
INHA, JAG1, JAM3, KDM6A, KMT2D, KRAS, LAT, LCT, LOX, LPA, LTBP1, MAL, MALL, MAP2K1, MAP2K2, MARCO, MEF2C, MIB1, MOS, MPI, MSN, MVD, MVP, MYC, MYH7,
NEBL, NF1, NFATC1, NKX2-5, NMS, NODAL, NOTCH1, NOTO, NRG1, NRG2, NUCLEOLIN, OTC, PAH, PDLIM7, PIP, PITX1, PITX2, PITX3, PKD2, PKHD1, PLCE1, PLD1, POLE, POLI, POMC,
POSTN, PPP3CB, PPP3R1, PRKN, PTH, PTPN11, PTS, PVR, RAF1, RAI1, RAN, RBPJ, RELA, REN, RET, RHD, RHO, SCAI, SH3PXD2B, SHD, SHOC2, SLC6A4, SMAD2, SMAD3, SMAD4,
SMS, SOS1, SOX10, SOX7, SOX9, SRI, SRL, SSB, STAR, STS, TBX2, TBX20, TBX5, TF, TG, TGFB2, TGFBR2, TNC, TNF, TNXB, TPH1, TPM1, TPM3, TRIO, TWIST1,
UBB, VKORC1, WASL, WNT1

Gene list: Congenital mitral malformation
